# 947303-87-9

Organism: Homo sapiens
Source: DSigDB
Evidence: ChEMBL activity

Targets (1):
- LDLR (low density lipoprotein receptor)
